# hereditary spastic paraplegia 76

Organism: Xenopus tropicalis
Source: Alliance of Genome Resources disease annotations
Evidence codes: IEA electronic annotation

A hereditary spastic paraplegia that has material basis in mutation in the CAPN1 gene on chromosome 11q13.

Associated genes (7):
- capn2 (calpain 2): implicated via orthology, IEA based on CalpB (Dme)
- capn11 (calpain 11, (mu/I) large subunit a): implicated via orthology, IEA based on CalpB (Dme)
- capn8.3 (calpain 8 gene 3): implicated via orthology, IEA based on CalpB (Dme)
- capn3 (calpain 3): implicated via orthology, IEA based on CalpB (Dme)
- capn8 (calpain 8 gene 1): implicated via orthology, IEA based on CalpB (Dme)
- capn1 (calpain 1, (mu/I) large subunit): implicated via orthology, IEA based on CAPN1 (Hsa), CalpB (Dme)
- LOC100495980 (calpain-2 catalytic subunit): implicated via orthology, IEA based on CalpB (Dme)

Identifier: DOID:0110821
Synonyms: autosomal recessive hereditary spastic paraplegia-76; autosomal recessive spastic paraplegia 76; autosomal recessive spastic paraplegia type 76; spastic paraplegia-76; SPG76; spinocerebellar ataxia, CAPN1-related
Parent terms: is a autosomal recessive disease; is a hereditary spastic paraplegia
